# T lineages variant

Organism: Caenorhabditis elegans
Source: WormBase phenotype annotations

The descendants of TL or TR cells exhibit altered developmental programs compared to their counterparts in control animals.

Genes whose perturbation gives this phenotype (13):
- apr-1 (Adenomatous polyposis coli protein;Adenomatous polyposis coli protein-related protein 1): (RNAi) WBPaper00029082
- egl-27 (Egg-laying defective protein 27;GATA-type domain-containing protein): (allele) WBPaper00003450
- lin-17 (Frizzled-4): (allele) WBPaper00003453; (allele) WBPaper00026860
- lin-44 (Abnormal cell lineage protein 44): (allele) WBPaper00004350
- oac-48 (Acyl_transf_3 domain-containing protein): (allele) WBPaper00005188
- pop-1 (Protein pop-1): (RNAi) WBPaper00005116
- rnt-1 (Runt-related transcription factor rnt-1): (allele) WBPaper00026860; (allele) WB:WBVar00143855
- swsn-1 (SANT domain-containing protein;SWI/SNF complex subunit SMARCC2;SWIRM-assoc_1 domain-containing protein): (allele) WBPaper00004350
- swsn-4 (SWI/SNF chromatin remodeling complex core catalytic subunit swsn-4): (allele) WBPaper00004350
- T23G4.128: (allele) WBPaper00005188
- tcl-2 (T-cell defective protein 2): (allele) WBPaper00005832
- tlp-1 (Zinc finger protein tlp-1): (allele) WBPaper00005188
- W10C8.17 (ncRNA): (RNAi) WBPaper00005116

Identifier: WBPhenotype:0000828
Parent terms: is a postembryonic cell lineage variant
